Organism: Candida albicans SC5314
Source: Gene Ontology annotations
Aspect: biological process
Evidence codes: IEA electronic annotation

Genes annotated directly (1):
- VIP1: acts upstream of or within, IEA

Further genes annotated to more specific terms (2):
- CAALFM_C504120CA (uncharacterized protein)
- INO1 (inositol-3-phosphate synthase)

GO term: inositol metabolic process
The chemical reactions and pathways involving inositol, 1,2,3,4,5,6-cyclohexanehexol, a growth factor for animals and microorganisms.
Identifier: GO:0006020
Synonyms: inositol metabolism; vitamin Bh metabolic process; vitamin Bh metabolism
Parent terms: is a polyol metabolic process
Child terms with annotated genes: inositol biosynthetic process (1); inositol catabolic process (1)
